Nervous System Diseases
Homo sapiens, miEAA, MNDR precursor

microRNAs (541):
hsa-let-7a-1, hsa-let-7a-2, hsa-let-7a-3, hsa-let-7b, hsa-let-7c, hsa-let-7d, hsa-let-7e, hsa-let-7f-1, hsa-let-7f-2, hsa-let-7g, hsa-let-7i, hsa-mir-1-1, hsa-mir-1-2, hsa-mir-100, hsa-mir-101-1, hsa-mir-101-2, hsa-mir-103a-1, hsa-mir-103a-2, hsa-mir-103b-1, hsa-mir-103b-2, hsa-mir-105-1, hsa-mir-105-2, hsa-mir-106a, hsa-mir-106b, hsa-mir-107,
hsa-mir-10a, hsa-mir-10b, hsa-mir-1179, hsa-mir-1180, hsa-mir-1181, hsa-mir-1183, hsa-mir-1184-1, hsa-mir-1202, hsa-mir-1207, hsa-mir-122, hsa-mir-1224, hsa-mir-1227, hsa-mir-1228, hsa-mir-1229, hsa-mir-1231, hsa-mir-1233-1, hsa-mir-1233-2, hsa-mir-1234, hsa-mir-1236, hsa-mir-124-1, hsa-mir-124-2, hsa-mir-124-3, hsa-mir-1245a, hsa-mir-1245b, hsa-mir-1246,
hsa-mir-1247, hsa-mir-1249, hsa-mir-1256, hsa-mir-1258, hsa-mir-125a, hsa-mir-125b-1, hsa-mir-125b-2, hsa-mir-126, hsa-mir-1260a, hsa-mir-1266, hsa-mir-127, hsa-mir-1271, hsa-mir-1273c, hsa-mir-1275, hsa-mir-128-1, hsa-mir-128-2, hsa-mir-1285-1, hsa-mir-1285-2, hsa-mir-1286, hsa-mir-1287, hsa-mir-129-1, hsa-mir-129-2, hsa-mir-1290, hsa-mir-1293, hsa-mir-1296,
hsa-mir-1297, hsa-mir-1299, hsa-mir-1301, hsa-mir-1302-1, hsa-mir-1302-2, hsa-mir-1302-3, hsa-mir-1302-4, hsa-mir-1302-5, hsa-mir-1302-6, hsa-mir-1302-7, hsa-mir-1302-8, hsa-mir-1303, hsa-mir-1305, hsa-mir-130a, hsa-mir-130b, hsa-mir-132, hsa-mir-1322, hsa-mir-1323, hsa-mir-133a-1, hsa-mir-133a-2, hsa-mir-133b, hsa-mir-134, hsa-mir-135a-1, hsa-mir-135a-2, hsa-mir-135b,
hsa-mir-136, hsa-mir-137, hsa-mir-138-1, hsa-mir-138-2, hsa-mir-139, hsa-mir-140, hsa-mir-141, hsa-mir-142, hsa-mir-143, hsa-mir-144, hsa-mir-145, hsa-mir-1469, hsa-mir-146a, hsa-mir-146b, hsa-mir-1471, hsa-mir-147a, hsa-mir-147b, hsa-mir-148a, hsa-mir-148b, hsa-mir-149, hsa-mir-150, hsa-mir-151a, hsa-mir-151b, hsa-mir-152, hsa-mir-153-1,
hsa-mir-153-2, hsa-mir-154, hsa-mir-155, hsa-mir-15a, hsa-mir-15b, hsa-mir-16-1, hsa-mir-16-2, hsa-mir-17, hsa-mir-181a-1, hsa-mir-181a-2, hsa-mir-181b-1, hsa-mir-181b-2, hsa-mir-181c, hsa-mir-181d, hsa-mir-182, hsa-mir-1827, hsa-mir-183, hsa-mir-184, hsa-mir-185, hsa-mir-186, hsa-mir-187, hsa-mir-188, hsa-mir-18a, hsa-mir-18b, hsa-mir-1909,
hsa-mir-190a, hsa-mir-190b, hsa-mir-191, hsa-mir-1915, hsa-mir-192, hsa-mir-193a, hsa-mir-193b, hsa-mir-194-1, hsa-mir-194-2, hsa-mir-195, hsa-mir-196a-1, hsa-mir-196a-2, hsa-mir-196b, hsa-mir-197, hsa-mir-1972-1, hsa-mir-198, hsa-mir-199a-1, hsa-mir-199a-2, hsa-mir-199b, hsa-mir-19a, hsa-mir-19b-1, hsa-mir-19b-2, hsa-mir-200a, hsa-mir-200b, hsa-mir-200c,
hsa-mir-202, hsa-mir-203a, hsa-mir-204, hsa-mir-205, hsa-mir-206, hsa-mir-208a, hsa-mir-208b, hsa-mir-20a, hsa-mir-20b, hsa-mir-21, hsa-mir-210, hsa-mir-211, hsa-mir-2110, hsa-mir-212, hsa-mir-214, hsa-mir-215, hsa-mir-216a, hsa-mir-216b, hsa-mir-217, hsa-mir-218-1, hsa-mir-218-2, hsa-mir-22, hsa-mir-221, hsa-mir-222, hsa-mir-223,
hsa-mir-224, hsa-mir-2355, hsa-mir-23a, hsa-mir-23b, hsa-mir-24-1, hsa-mir-24-2, hsa-mir-25, hsa-mir-26a-1, hsa-mir-26a-2, hsa-mir-26b, hsa-mir-27a, hsa-mir-27b, hsa-mir-28, hsa-mir-2861, hsa-mir-296, hsa-mir-297, hsa-mir-298, hsa-mir-299, hsa-mir-29a, hsa-mir-29b-1, hsa-mir-29b-2, hsa-mir-29c, hsa-mir-300, hsa-mir-301a, hsa-mir-301b,
hsa-mir-302a, hsa-mir-302b, hsa-mir-302c, hsa-mir-302d, hsa-mir-302e, hsa-mir-302f, hsa-mir-30a, hsa-mir-30b, hsa-mir-30c-1, hsa-mir-30c-2, hsa-mir-30d, hsa-mir-30e, hsa-mir-31, hsa-mir-3130-1, hsa-mir-3130-2, hsa-mir-3148, hsa-mir-3151, hsa-mir-3179-1, hsa-mir-3179-2, hsa-mir-3179-3, hsa-mir-3186, hsa-mir-3196, hsa-mir-32, hsa-mir-320a, hsa-mir-320b-1,
hsa-mir-320b-2, hsa-mir-320c-1, hsa-mir-320c-2, hsa-mir-320d-1, hsa-mir-320d-2, hsa-mir-320e, hsa-mir-323a, hsa-mir-323b, hsa-mir-324, hsa-mir-325, hsa-mir-328, hsa-mir-329-1, hsa-mir-329-2, hsa-mir-330, hsa-mir-331, hsa-mir-335, hsa-mir-337, hsa-mir-338, hsa-mir-339, hsa-mir-33a, hsa-mir-33b, hsa-mir-340, hsa-mir-342, hsa-mir-345, hsa-mir-346,
hsa-mir-34a, hsa-mir-34b, hsa-mir-34c, hsa-mir-361, hsa-mir-362, hsa-mir-363, hsa-mir-365a, hsa-mir-365b, hsa-mir-367, hsa-mir-369, hsa-mir-370, hsa-mir-371a, hsa-mir-372, hsa-mir-373, hsa-mir-374a, hsa-mir-374b, hsa-mir-375, hsa-mir-376a-1, hsa-mir-376a-2, hsa-mir-376b, hsa-mir-376c, hsa-mir-377, hsa-mir-378a, hsa-mir-378b, hsa-mir-378c,
hsa-mir-378d-1, hsa-mir-378d-2, hsa-mir-378e, hsa-mir-378f, hsa-mir-378g, hsa-mir-378h, hsa-mir-378i, hsa-mir-379, hsa-mir-381, hsa-mir-382, hsa-mir-383, hsa-mir-384, hsa-mir-3940, hsa-mir-409, hsa-mir-410, hsa-mir-411, hsa-mir-421, hsa-mir-422a, hsa-mir-423, hsa-mir-424, hsa-mir-425, hsa-mir-4257, hsa-mir-429, hsa-mir-4306, hsa-mir-431,
hsa-mir-432, hsa-mir-433, hsa-mir-448, hsa-mir-449a, hsa-mir-449b, hsa-mir-449c, hsa-mir-450a-1, hsa-mir-450a-2, hsa-mir-450b, hsa-mir-451a, hsa-mir-451b, hsa-mir-452, hsa-mir-454, hsa-mir-455, hsa-mir-483, hsa-mir-484, hsa-mir-485, hsa-mir-486-1, hsa-mir-487a, hsa-mir-487b, hsa-mir-488, hsa-mir-489, hsa-mir-490, hsa-mir-491, hsa-mir-492,
hsa-mir-493, hsa-mir-494, hsa-mir-495, hsa-mir-497, hsa-mir-498, hsa-mir-499a, hsa-mir-499b, hsa-mir-500a, hsa-mir-500b, hsa-mir-501, hsa-mir-502, hsa-mir-503, hsa-mir-504, hsa-mir-505, hsa-mir-506, hsa-mir-507, hsa-mir-508, hsa-mir-509-1, hsa-mir-509-2, hsa-mir-509-3, hsa-mir-510, hsa-mir-512-1, hsa-mir-512-2, hsa-mir-513a-1, hsa-mir-513a-2,
hsa-mir-513b, hsa-mir-513c, hsa-mir-514a-1, hsa-mir-514a-2, hsa-mir-514a-3, hsa-mir-515-1, hsa-mir-515-2, hsa-mir-516a-1, hsa-mir-516a-2, hsa-mir-516b-1, hsa-mir-516b-2, hsa-mir-517a, hsa-mir-517c, hsa-mir-518a-1, hsa-mir-518a-2, hsa-mir-518b, hsa-mir-518c, hsa-mir-518e, hsa-mir-518f, hsa-mir-519a-1, hsa-mir-519a-2, hsa-mir-519b, hsa-mir-519c, hsa-mir-519d, hsa-mir-519e,
hsa-mir-520a, hsa-mir-520b, hsa-mir-520c, hsa-mir-520d, hsa-mir-520e, hsa-mir-520f, hsa-mir-520g, hsa-mir-520h, hsa-mir-521-1, hsa-mir-521-2, hsa-mir-522, hsa-mir-523, hsa-mir-524, hsa-mir-525, hsa-mir-526a-1, hsa-mir-526a-2, hsa-mir-526b, hsa-mir-527, hsa-mir-532, hsa-mir-539, hsa-mir-542, hsa-mir-544a, hsa-mir-544b, hsa-mir-545, hsa-mir-548a-1,
hsa-mir-548a-2, hsa-mir-548a-3, hsa-mir-548b, hsa-mir-548c, hsa-mir-548d-1, hsa-mir-548d-2, hsa-mir-550a-1, hsa-mir-550a-2, hsa-mir-550a-3, hsa-mir-550b-1, hsa-mir-550b-2, hsa-mir-551a, hsa-mir-552, hsa-mir-557, hsa-mir-561, hsa-mir-567, hsa-mir-569, hsa-mir-570, hsa-mir-572, hsa-mir-574, hsa-mir-575, hsa-mir-577, hsa-mir-582, hsa-mir-584, hsa-mir-589,
hsa-mir-590, hsa-mir-591, hsa-mir-592, hsa-mir-593, hsa-mir-595, hsa-mir-596, hsa-mir-598, hsa-mir-599, hsa-mir-600, hsa-mir-601, hsa-mir-602, hsa-mir-603, hsa-mir-605, hsa-mir-610, hsa-mir-611, hsa-mir-612, hsa-mir-614, hsa-mir-615, hsa-mir-616, hsa-mir-619, hsa-mir-621, hsa-mir-622, hsa-mir-624, hsa-mir-625, hsa-mir-627,
hsa-mir-628, hsa-mir-629, hsa-mir-630, hsa-mir-632, hsa-mir-633, hsa-mir-635, hsa-mir-636, hsa-mir-637, hsa-mir-638, hsa-mir-640, hsa-mir-641, hsa-mir-642a, hsa-mir-642b, hsa-mir-646, hsa-mir-648, hsa-mir-650, hsa-mir-652, hsa-mir-654, hsa-mir-655, hsa-mir-658, hsa-mir-659, hsa-mir-660, hsa-mir-661, hsa-mir-662, hsa-mir-663a,
hsa-mir-663b, hsa-mir-664a, hsa-mir-668, hsa-mir-671, hsa-mir-675, hsa-mir-7-1, hsa-mir-7-2, hsa-mir-7-3, hsa-mir-708, hsa-mir-711, hsa-mir-718, hsa-mir-744, hsa-mir-758, hsa-mir-760, hsa-mir-766, hsa-mir-767, hsa-mir-769, hsa-mir-873, hsa-mir-874, hsa-mir-885, hsa-mir-9-1, hsa-mir-9-2, hsa-mir-9-3, hsa-mir-922, hsa-mir-92a-1,
hsa-mir-92a-2, hsa-mir-92b, hsa-mir-93, hsa-mir-933, hsa-mir-935, hsa-mir-938, hsa-mir-941-1, hsa-mir-941-3, hsa-mir-941-4, hsa-mir-942, hsa-mir-944, hsa-mir-95, hsa-mir-96, hsa-mir-98, hsa-mir-99a, hsa-mir-99b
